Human poliovirus 1 enterovirus precursor polypeptide
Homo sapiens, Enrichr library Virus-Host PPI P-HIPSTer 2020

Set type: human proteins that interact, or are predicted to interact, with a virus or viral protein
Resource: http://phipster.org/

Genes (111):
AP2A1, APP, ARHGEF11, ARHGEF4, ARRB2, ATM, ATP1B1, B2M, BAG3, BLK, BRCA1, C2, C4BPA, C6, CBX5, CD4, CD46, CD55, CD8A, CDK2, CFB, CFH, CFHR3, CFHR4, CFHR5,
CMAS, CSMD1, CSMD2, CSMD3, CSNK2A1, CTNNB1, CUL1, CUL3, CUL4B, DIAPH1, DIDO1, DTX3, DYNC1H1, EGFR, EIF2A, ELAVL1, ENAH, EP300, EVL, EZR, FASLG, FBLN7, FBXO11, FLNA, FMNL1,
FN1, GABBR1, GRB2, GSK3B, HLA-DMA, HP, HSPA4, HSPA5, ICAM1, ICAM2, ITGA4, KIR3DS1, LILRB1, LILRB2, MEX3C, NMT1, NPM1, PDE4D, PFAS, PSMC4, PVR, RAD23B, RB1CC1, RUVBL1, SELE,
SELL, SELP, SEZ6L2, SFN, SMURF1, SOS2, SQSTM1, SRC, SRMS, SRPK2, STAT1, STAT3, SUMO2, SVEP1, TAP2, TARS1, TERF1, TERF2, TP53, TRIB3, TRIM28, TTN, TUBB, UBC, UBD,
VARS1, VCAM1, VCP, WASF1, XPO1, YWHAB, YWHAE, YWHAG, YWHAH, YWHAQ, YWHAZ
